# KCND3

Organism: Homo sapiens
Source: miEAA, miRTarBase mature

microRNAs (50):
hsa-miR-302c-3p, hsa-miR-20b-5p, hsa-miR-519d-3p, hsa-miR-520g-3p, hsa-miR-139-5p, hsa-miR-3605-5p, hsa-miR-520c-3p, hsa-miR-302e, hsa-miR-520d-3p, hsa-miR-302d-3p, hsa-miR-520a-3p, hsa-miR-372-3p, hsa-miR-373-3p, hsa-miR-4534, hsa-miR-1304-5p, hsa-miR-93-5p, hsa-miR-106b-5p, hsa-miR-520h, hsa-miR-302b-3p, hsa-miR-335-3p, hsa-miR-6124, hsa-miR-6506-5p, hsa-miR-26b-3p, hsa-miR-765, hsa-miR-186-3p,
hsa-miR-6504-3p, hsa-miR-520e-3p, hsa-miR-4638-5p, hsa-miR-526b-3p, hsa-miR-449c-5p, hsa-miR-16-5p, hsa-miR-302a-3p, hsa-miR-106a-5p, hsa-miR-520b-3p, hsa-miR-142-3p, hsa-miR-548v, hsa-miR-4802-5p, hsa-miR-5089-5p, hsa-miR-2392, hsa-miR-609, hsa-miR-376b-3p, hsa-miR-4731-5p, hsa-miR-20a-5p, hsa-miR-5589-5p, hsa-miR-1306-5p, hsa-miR-619-5p, hsa-miR-512-3p, hsa-miR-8082, hsa-miR-17-5p, hsa-miR-376a-3p
